Set: Chromatin organization
Species: Homo sapiens
Database: Harmonizome dataset Reactome Pathways 2014
Description: Any process that results in the specification, formation or maintenance of the physical structure of eukaryotic chromatin. (Gene Ontology, GO_0006325)
Link: http://www.reactome.org/PathwayBrowser/#/R-HSA-4839726
Set type: pathway

Genes (208):
ACTB, ACTL6A, ACTL6B, ARID1A, ARID1B, ARID2, ARID4A, ARID4B, ARID5B, ASH2L, ATF2, ATF7IP, ATXN7, ATXN7L3, BRD1, BRD8, BRMS1, BRPF1, BRPF3, CARM1, CCND1, CDK4, CHD3, CHD4, CLOCK,
COPRS, CREBBP, DMAP1, DNMT3A, DR1, EHMT1, EHMT2, ELP1, ELP2, ELP3, ELP4, ELP5, ELP6, ENY2, EP300, EP400, EPC1, GATAD2A, GATAD2B, GPS2, H2AB1, H2AC1, H2AC11, H2AC12, H2AC14,
H2AC18, H2AC20, H2AC21, H2AC25, H2AC4, H2AC6, H2AC7, H2AX, H2AZ1, H2BC1, H2BC11, H2BC12, H2BC13, H2BC14, H2BC15, H2BC17, H2BC18, H2BC21, H2BC26, H2BC3, H2BC4, H2BC5, H2BC9, H3C1, H3C15,
H4C1, HAT1, HCFC1, HDAC1, HDAC10, HDAC2, HDAC3, HDAC8, HMG20B, ING3, ING4, ING5, JADE1, JADE2, JADE3, JAK2, KANSL1, KANSL2, KANSL3, KAT14, KAT2A, KAT2B, KAT5, KAT6A, KAT6B,
KAT7, KAT8, KDM1A, KDM1B, KDM2A, KDM2B, KDM3A, KDM3B, KDM4A, KDM4B, KDM4C, KDM4D, KDM5A, KDM5B, KDM5C, KDM5D, KDM6A, KDM6B, KDM7A, KMT2A, KMT2B, KMT2C, KMT2D, KMT2E, MBD3,
MBIP, MCRS1, MEAF6, MORF4L1, MORF4L2, MRGBP, MSL1, MSL2, MSL3, MTA1, MTA2, MTA3, NCOR1, NCOR2, NSD1, NSD2, NSD3, OGT, PBRM1, PHF2, PHF20, PHF21A, PHF8, PRDM8, PRDM9,
PRMT1, PRMT5, PRMT6, PRMT7, RBBP4, RBBP5, RBBP7, RCOR1, REST, RUVBL1, RUVBL2, SAP130, SAP18, SAP30, SAP30L, SETD1A, SETD1B, SETD2, SETD7, SETDB1, SETDB2, SGF29, SMARCA2, SMARCA4, SMARCB1,
SMARCC1, SMARCC2, SMARCD1, SMARCD2, SMARCD3, SMARCE1, SMYD2, SMYD3, SUDS3, SUPT20H, SUPT3H, SUPT7L, SUV39H1, SUV39H2, TADA1, TADA2A, TADA2B, TADA3, TAF10, TAF12, TAF5L, TAF6L, TAF9, TBL1X, TBL1XR1,
TRRAP, USP22, VPS72, WDR5, WDR77, YEATS2, YEATS4, ZZZ3
